Organism: Homo sapiens
Source: Harmonizome dataset Pathway Commons Protein-Protein Interactions
Set type: interacting protein
Association: protein-protein associations from low-throughput or high-throughput protein-protein interaction data
Measurement: association by data aggregation

Genes (62):
- ACTB (actin beta)
- ACTG1 (actin gamma 1)
- ACTG2 (actin gamma 2, smooth muscle)
- ACTL6A (actin like 6A)
- ACTR5 (actin related protein 5)
- ACTR6 (actin related protein 6)
- ACTR8 (actin related protein 8)
- BRD8 (bromodomain containing 8)
- CALCOCO2 (calcium binding and coiled-coil domain 2)
- CASTOR3P (CASTOR family member 3, pseudogene)
- CCDC85B (coiled-coil domain containing 85B)
- CEBPA (CCAAT enhancer binding protein alpha)
- DMAP1 (DNA methyltransferase 1 associated protein 1)
- E2F3 (E2F transcription factor 3)
- EAF1 (ELL associated factor 1)
- ELAVL1 (ELAV like RNA binding protein 1)
- EP400 (E1A binding protein p400)
- EPC1 (enhancer of polycomb 1)
- EPC2 (enhancer of polycomb 2)
- ERVK-19 (endogenous retrovirus group K member 19, envelope)
- EWSR1 (EWS RNA binding protein 1)
- H2AC1 (H2A clustered histone 1)
- H2AC12 (H2A clustered histone 12)
- H2AC13 (H2A clustered histone 13)
- H2AC14 (H2A clustered histone 14)
- H2AC19 (H2A clustered histone 19)
- H2AC20 (H2A clustered histone 20)
- H2AC21 (H2A clustered histone 21)
- H2AC25 (H2A clustered histone 25)
- H2AC4 (H2A clustered histone 4)
- H2AC6 (H2A clustered histone 6)
- H2AC7 (H2A clustered histone 7)
- H2AZ1 (H2A.Z variant histone 1)
- H4C6 (H4 clustered histone 6)
- HSPA1L (heat shock protein family A (Hsp70) member 1 like)
- ING1 (inhibitor of growth family member 1)
- ING3 (inhibitor of growth family member 3)
- INO80 (INO80 complex ATPase subunit)
- INO80B (INO80 complex subunit B)
- INO80C (INO80 complex subunit C)
- INO80E (INO80 complex subunit E)
- KAT5 (lysine acetyltransferase 5)
- MDFI (MyoD family inhibitor)
- MEAF6 (MYST/Esa1 associated factor 6)
- MORF4L1 (mortality factor 4 like 1)
- MORF4L2 (mortality factor 4 like 2)
- MRGBP (MRG domain binding protein)
- NFRKB (nuclear factor related to kappaB binding protein)
- PLSCR4 (phospholipid scramblase 4)
- PRMT1 (protein arginine methyltransferase 1)
- RSL1D1 (ribosomal L1 domain containing 1)
- RUVBL1 (RuvB like AAA ATPase 1)
- RUVBL2 (RuvB like AAA ATPase 2)
- SRCAP (Snf2 related CREBBP activator protein)
- SUMO2 (small ubiquitin like modifier 2)
- TCF3 (transcription factor 3)
- TFPT (TCF3 fusion partner)
- TRRAP (transformation/transcription domain associated protein)
- UBC (ubiquitin C)
- YEATS4 (YEATS domain containing 4)
- ZFC3H1 (zinc finger C3H1-type containing)
- ZNHIT1 (zinc finger HIT-type containing 1)

Gene list: VPS72
vacuolar protein sorting 72 homolog (S. cerevisiae). The protein encoded by this gene is a shared subunit of two multi-component complexes, the histone acetyltransferase complex TRRAP/TIP60 as well as the chromatin remodeling SRCAP-containing complex. The TRRAP/TIP60 complex acetylates nucleosomal histones important for transcriptional regulation, double strand DNA break repair and apoptosis. The SRCAP-containing complex catalyzes the exchange of histone H2A with the histone variant Htz1 (H2AFZ) into nucleosomes. This protein may be responsible for binding H2AFZ, which has a role in chromosome segregation. This protein may also have a role in regulating long-term hematopoietic stem cell activity. Alternative splicing results in multiple transcript variants that encode different protein isoforms. [provided by RefSeq, Aug 2012] (NCBI Entrez Gene Database, 6944)
Link: http://www.ncbi.nlm.nih.gov/gene/6944
